Organism: Homo sapiens
Source: Harmonizome dataset PFOCR Pathway Figure Associations 2023
Set type: pathway

Genes (8):
- BAD (BCL2 associated agonist of cell death)
- GRB2 (growth factor receptor bound protein 2)
- GSK3B (glycogen synthase kinase 3 beta)
- IGF1 (insulin like growth factor 1)
- IRS1 (insulin receptor substrate 1)
- MTOR (mechanistic target of rapamycin kinase)
- PTEN (phosphatase and tensin homolog)
- SOS1 (SOS Ras/Rac guanine nucleotide exchange factor 1)

Gene list: PMC2575530__F2
Insulin-like growth factor-I signaling pathway involved in breast cancer (Pathway Figure Optical Character Recognition, )
Study: PMC2575530
Link: https://pfocr.wikipathways.org/figures/PMC2575530__F2.html
